detection of chemical stimulus involved in sensory perception of sweet taste
Rattus norvegicus, Gene Ontology annotations

The series of events required for a sweet taste stimulus to be received and converted to a molecular signal.

Identifier: GO:0001582
Synonyms: perception of sweet taste, detection of chemical stimulus; perception of sweet taste, sensory transduction of chemical stimulus; sensory detection of chemical stimulus during perception of sweet taste; sensory detection of sweet taste; sensory transduction of chemical stimulus during perception of sweet taste; sensory transduction of sweet taste
Parent terms: is a detection of chemical stimulus involved in sensory perception of taste; part of sensory perception of sweet taste
Aspect: biological process
Evidence codes: IEA electronic annotation; ISO sequence orthology; TAS traceable author statement

Genes annotated directly (2):
- Tas1r2 (taste 1 receptor member 2): involved in, IEA; ISO
- Tas1r3 (taste 1 receptor member 3): involved in, TAS PMID:11917125; IEA; ISO
